Organism: Homo sapiens
Source: ChEA3 tissue library, fibroblast
Content: genes co-expressed with the factor in samples of this tissue

Co-expressed genes (300):
MTSS2, KANK2, ADGRA2, TNRC18, CACNA1C, CTD-2228K2.1, MYO1C, MTCL1, EVC, ADAM33, LAMB2, CTDSP1, MRC2, ARHGAP23, COL16A1, LZTS2, DMPK, CNOT12, DAAM2, OSBPL5, ZHX3, TNS2, CLIP2, CNTNAP1, ZC3H7B,
PLEKHM2, TTC7A, ATP8B2, STAT6, RAB11FIP3, ZBTB4, RAPGEF1, TMEM119, PAM, BCL9L, HDAC5, MYOF, VASN, FAM20C, MLLT1, CITED2, DNAJB2, RAB11FIP5, LRP1, KIRREL1, CTDSP2, RAI1, NFATC4, CUEDC1, CTIF,
TNK2, CICP14, RXRA, SPEG, ST6GALNAC6, ZBTB47, CBX7, SYDE1, ARHGAP35, COL6A2, CYTH3, RASA3, ABCA2, MLLT6, UBXN6, CTSZ, WDTC1, TFE3, EHBP1L1, PKD1, SNX33, ARHGEF40, PLXNB2, H6PD, PLEC,
NIBAN2, IGFBP4, SRC, ZCCHC24, FARP1, COL1A2, COLEC12, RIN3, NFIX, COL12A1, CIC, TIMP2, TWIST2, PCDHGC3, SNX9, SLC35E2B, NUMA1, NUCB1, ALPK2, MINK1, CUL7, TNS3, PDGFRB, ZNF865, CD81,
PIP5K1C, TNFSF12, PIEZO1, FBLN2, PKD1P1, SORBS3, RP11-958N24.1, PTPRM, KHNYN, NUMBL, HDAC7, ADAMTS1, TBC1D9B, SBNO2, C15orf62, BAHCC1, CEMIP, ALDH3B1, CHPF2, INF2, MXRA8, DAB2IP, ATP2B4, MAN2B2, JDP2,
PLCD3, PLXND1, PPP1R9B, ZSWIM8, TBX3, LAMP1, LRP10, MKX, EML3, NDST1, EXT1, CD99L2, TMEM240, FKBP10, PPP1R18, ZMIZ1, PTK7, EGFR, DIRAS1, SYNE3, FKBP9, SKI, CIZ1, AP2A1, STIM1,
COL6A1, GRINA, FHIP2B, ARNT2, RECK, EMILIN1, FLNA, ADM, MAP4, MGAT4B, MGAT1, AHNAK, KIF13A, ABR, GPSM1, B3GNT9, TBC1D2B, MAN2B1, CD248, MASP1, CERCAM, CHD3, MPRIP, ATF6B, CAVIN1,
MAN2C1, MAPKAPK2, VGLL3, SLC2A4RG, MAP3K12, EXOC7, ARAP1, INPPL1, ZNF358, SAMD4A, BTBD2, RARG, SNX18, TGFBR3, FOSL2, ARHGEF17, SLC9A3, ABL1, TLN1, ADCY3, ECE1, DOCK1, TRAK1, CD109, SLC38A10,
PTPN21, EMILIN2, MROH1, ARHGEF25, SLC9D1, MYO9B, ATN1, RPTOR, THBS2, CEP170B, RP11-1212A22.1, KCNS2, P3H3, DLST, AMOTL2, C1RL, KDM2A, THRA, RRBP1, NAGLU, EHD2, AP2A2, MEGF8, TECPR2, KIFC3,
NRBP2, BCL2L2, SELENON, METRNL, AC138969.4, PI4KA, GREM1, GPC1, ZZEF1, CDC42BPB, RXRB, WDR81, TMEM127, GNA11, OPLAH, ATP2A2, ZDHHC8, PPP1R12C, RNPEPL1, LTBP3, ATP8B1, TLE5, SLC12A4, TBKBP1, PACS1,
PLEKHO2, SLC16A3, CYBRD1, SLC66A2, HOMER3, IQSEC1, POFUT2, LENG8, ANAPC2, FBLN7, FLII, ADCY6, YAP1, ANXA11, KIFC2, CSPG4, CSF1, CAMTA2, ZNF512B, TRIM8, PLEKHM1, TRAM2, ADD1, NBR1, ZBTB7B,
DENND5A, LZTR1, MAST2, MICAL1, PKD1P6, COL6A3, USF2, STC2, SH2B1, WNT5A, CLIP3, RING1, MXRA5, TEAD1, PLXNA3, MEGF6, CUL9, ARHGEF2, GPR176, PRX, FBLN1, MYO18A, TSC22D4, MMP2, FBRS

Transcription factor: AHRR (aryl hydrocarbon receptor repressor)
